# CCCP

Organism: Homo sapiens
Source: Probes & Drugs

Targets (13):
- ALOX15 (arachidonate 15-lipoxygenase): biochemical pActivity 4.6
- CISD1 (CDGSH iron sulfur domain 1): biochemical pActivity 5.14
- CYP3A4 (cytochrome P450 family 3 subfamily A member 4): biochemical pActivity 5.9
- FBXO3 (F-box protein 3): biochemical pActivity 4.45
- FFP: biochemical pActivity 4.25
- FTL (ferritin light chain): biochemical pActivity 4.25
- HSD17B10 (hydroxysteroid 17-beta dehydrogenase 10): biochemical pActivity 4.5
- KMT2A (lysine methyltransferase 2A): biochemical pActivity 5.4
- LEF: biochemical pActivity 5.6
- MAPT (microtubule associated protein tau): biochemical pActivity 5.35
- MEN1 (menin 1): biochemical pActivity 5.4
- RORC (RAR related orphan receptor C): biochemical pActivity 6.08
- TSHR (thyroid stimulating hormone receptor): biochemical pActivity 6.2
